juvenile nephropathic cystinosis
Homo sapiens, GenCC gene-disease validity submissions

Identifier: MONDO:0009066

Genes (1):
- CTNS (cystinosin, lysosomal cystine transporter): strong (autosomal recessive, Genomics England PanelApp); strong (autosomal recessive, Labcorp Genetics (formerly Invitae)) PMID:219750 PMID:219800; supportive (autosomal recessive, Orphanet) PMID:20301574
